transcription elongation from RNA polymerase II promoter
Homo sapiens, miEAA, miRPathDB GO Biological process mature

microRNAs (5):
- hsa-miR-27b-3p
- hsa-miR-26a-5p
- hsa-miR-484
- hsa-miR-138-5p
- hsa-let-7b-5p
